Organism: Rattus norvegicus
Source: Gene Ontology annotations
Aspect: biological process
Evidence codes: IEA electronic annotation; ISO sequence orthology

Genes annotated directly (3):
- Anxa2 (annexin A2): acts upstream of or within, ISO
- Nfkbiz (NFKB inhibitor zeta): involved in, IEA; ISO
- Tmem258 (transmembrane protein 258): acts upstream of or within, ISO

Further genes annotated to more specific terms (30):
Capn10, Pik3cg, Casp6, Ednra, Arf6, Casp8, Fas, Gsn, Atf7, E2f1, Jag2, Mtch2, Tgfbr2, Kcnn4, Dnmt3a, Gsk3b, Stk4, Ryr2, Bid, Atf2, Bcl2l1, Mapk8, Krt8, Six3, E2f2,
Psmd9, Abl1, Krt18, Stk3, Rb1

GO term: epithelial cell apoptotic process
Any apoptotic process in an epithelial cell.
Identifier: GO:1904019
Synonyms: epitheliocyte apoptotic process
Parent terms: is a apoptotic process
Child terms with annotated genes: type B pancreatic cell apoptotic process (4); hepatocyte apoptotic process (19); cholangiocyte apoptotic process (1); podocyte apoptotic process (2); lens fiber cell apoptotic process (4); epithelial cell apoptotic process involved in palatal shelf morphogenesis (1)
